GO term: regulation of transmembrane receptor protein serine/threonine kinase signaling pathway
Species: Mus musculus
Database: Gene Ontology annotations
Description: Any process that modulates the rate, frequency, or extent of the series of molecular signals generated as a consequence of a transmembrane receptor serine/threonine kinase binding to its physiological ligand.
Identifier: GO:0090092
Synonyms: regulation of transmembrane receptor protein serine/threonine kinase signalling pathway
Parent terms: is a regulation of signal transduction
Regulates: regulates cell surface receptor protein serine/threonine kinase signaling pathway
Child terms with annotated genes: regulation of transforming growth factor beta receptor signaling pathway (149); regulation of BMP signaling pathway (107); regulation of activin receptor signaling pathway (27); positive regulation of transmembrane receptor protein serine/threonine kinase signaling pathway (110); negative regulation of transmembrane receptor protein serine/threonine kinase signaling pathway (161)
Aspect: biological process
Evidence codes: IEA electronic annotation

Genes annotated directly (1):
- Bmper (BMP-binding endothelial regulator): involved in, IEA

Further genes annotated to more specific terms (274):
Hspa5, Sinhcaf, Tgfbr2, Chst11, Gpr155, Gdf7, Emilin1, Cav3, Tgfb1i1, Sfrp2, Mir210, Acvr1, Myocd, Bmpr2, Nog, Fzd1, Ppp1r8, Chrd, Smad4, Zfyve9, Zeb2, Fermt1, Pdpk1, Pbld2, Parp1,
Foxd1, Ski, Zc3h3, Tob1, Ctdspl2, Ppm1a, Got1, Ing2, Hfe, Cdh3, Crim1, Dab2, Hdac2, Rasl11b, Nup93, Sap30l, Tgfbr3l, Hipk2, Gdf6, Nanog, Eid2, Abl1, Gdf15, Ppara, Smad7,
Lefty1, Kdr, Fbn2, Sap130, Zeb1, Bambi, Onecut2, Lats1, Cdkn1c, Dnm2, Tmprss6, Aspn, Il17f, Snx25, Scube3, Crb2, Igsf1, Rbpms2, Tsc22d1, Prdm16, Bmpr1a, Jak2, Rgma, Notch2, Zfp451,
Ogt, Gata4, Sirt1, Lats2, Tnfaip6, Amh, Cidea, Dlx1, Stk11, Gipc1, Fgf9, Stub1, Spry2, Snw1, Cdh5, Men1, Acvrl1, Tgfbr3, Cav1, Tcf7l2, Ngly1, Skor2, Mir675, Dact2, Pbld1,
Smad6, Zfp423, Tmem53, Sdcbp, Ep300, Arid4b, Sulf1, Lrg1, Pals1, Skil, Ldlrad4, Pin1rt1, Peg10, Erfe, Bmp2, Adissp, Itga3, Usp15, Fstl3, Nbl1, Gdf11, Cd109, Snx1, D130043K22Rik, Dand5,
Brms1, Hes5, Sin3a, Sox11, Folr1, Mtmr4, Gdf2, Bcl9l, Rbbp4, Kcp, Ccn3, Bmp10, Bmp6, Sfrp1, Cilp, Numa1, Sostdc1, Inha, Ilk, Smad3, Bmp7, Zbtb7a, Lrrc32, Zfp703, Tgfb3,
Hdac1, Xbp1, Acvr1b, Magi2, Axin1, Crkl, Onecut1, Lgals9, Msx2, Twsg1, Nrep, Ints9, Ing1, Rbbp7, Lemd3, Fbn1, Cdkn2b, Dkk1, Hsp90ab1, Tgfb1, Pelo, Cripto, Tgfb2, Slc2a10, Cav2,
Il17rd, Spred2, Hspa1a, Vwc2l, Smad2, Spred1, Tgfbr1, Sfrp4, Wnt5a, Synj2bp, Msx1, Sost, Csnk2b, Htra3, Nodal, Vasn, Fkbp8, Fbxl15, Neo1, Glg1, Eng, Lrp2, Tfap2b, Vwc2, Veph1,
Rnf111, Grem1, Elapor2, Adam17, Nepn, Nkx2-1, Acvr2a, Notch1, Brms1l, Crebbp, Spry1, Sorl1, Ovol2, Gdf3, Cep128, Trp53, Fgf10, Glce, Adamtsl2, Sap30, Bmp4, Itga8, Lox, Ccn1, Pin1,
Hjv, Cited2, Smurf1, Arid4a, Ryr1, Ark2c, Grem2, Spart, Bmp5, Suds3, Ube2o, Wnt1, Snx6, Pparg, Fam89b, Inhba, Cer1, Skor1, Htra1, Gata6, Chrdl1, Chrdl2, Nrros, Acvr2b, Gpc3,
Pmepa1, Smurf2, Tbx20, Tet1, Dmrt1, Prmt1, Npnt, Fst, Strap, Trim33, Atoh8, Wfikkn1, Lrp1, Wfikkn2, Rbpj, Vsir, Hes1, Hoxa13, Furin, Gdf5, Thbs1, Ucma, Spred3, Flcn
